Relations of Homo sapiens SNX7 in MSigDB transcription factor motif sets, through Pathway Commons

SNX7 has its expression controlled by MEF2A.